GO term: CDP phosphatase activity
Species: Mus musculus
Database: Gene Ontology annotations
Description: Catalysis of the reaction: CDP + H2O = CMP + phosphate.
Identifier: GO:0036384
Synonyms: CDPase activity; cytidine diphosphatase activity; cytidine-diphosphatase activity
Parent terms: is a nucleoside diphosphate phosphatase activity
Aspect: molecular function
Evidence codes: IEA electronic annotation; ISO sequence orthology; ISS sequence or structural similarity

Genes annotated directly (6):
- Entpd1 (ectonucleoside triphosphate diphosphohydrolase 1): enables, ISS; IEA
- Entpd2 (ectonucleoside triphosphate diphosphohydrolase 2): enables, ISS; ISO; IEA
- Entpd3 (ectonucleoside triphosphate diphosphohydrolase 3): enables, ISO
- Entpd4 (ectonucleoside triphosphate diphosphohydrolase 4): enables, ISS; ISO
- Entpd5 (ectonucleoside triphosphate diphosphohydrolase 5): enables, ISS; IEA; ISO
- Entpd6 (ectonucleoside triphosphate diphosphohydrolase 6): enables, ISS; ISO; IEA
